disruption of plasma membrane integrity in another organism
Mus musculus, Gene Ontology annotations

The disruption of the cell membrane of another organism, leading to damage or temporary subversion of the membrane.

Identifier: GO:0051673
Synonyms: disruption by organism of host cell membrane; disruption of membrane integrity in another organism; membrane disruption in other organism; perturbation of plasma membrane integrity in another organism
Parent terms: is a disruption of cellular anatomical structure in another organism
Aspect: biological process
Evidence codes: IBA biological aspect of ancestor; IDA direct assay

Genes annotated directly (2):
- Defa-rs2 (defensin, alpha, related sequence 2): acts upstream of or within, IDA PMID:20056603 | involved in, IBA
- Defa4 (defensin, alpha, 4): acts upstream of or within, IDA PMID:20056603 | involved in, IBA

Genes annotated directly: involved in, IBA (32):
Defa-rs10 Defa-rs12 Defa1 Defa10 Defa11 Defa12 Defa13 Defa14 Defa15 Defa16 Defa17 Defa2 Defa20 Defa21 Defa22 Defa23 Defa24 Defa25 Defa26 Defa28 Defa29 Defa3 Defa30 Defa31 Defa34
Defa35 Defa40 Defa41 Defa5 Defa7 Defa8 Defa9
